centrosome duplication
Sus scrofa, Gene Ontology annotations

The replication of a centrosome, a structure comprised of a pair of centrioles and peri-centriolar material from which a microtubule spindle apparatus is organized.

Identifier: GO:0051298
Synonyms: centrosome replication
Parent terms: is a cell cycle process; part of centrosome cycle
Child terms with annotated genes: centriole replication (26)
Aspect: biological process
Evidence codes: IBA biological aspect of ancestor; IEA electronic annotation

Genes annotated directly: involved in, IEA (8):
- ARHGEF10 (Rho guanine nucleotide exchange factor 10)
- BRCA2 (BRCA2 DNA repair associated)
- BRSK1 (BR serine/threonine kinase 1)
- CCP110 (centriolar coiled-coil protein 110)
- CEP152 (centrosomal protein 152)
- CEP192 (centrosomal protein 192)
- SASS6 (SAS-6 centriolar assembly protein)
- USP33 (ubiquitin specific peptidase 33)

Genes annotated directly: involved in, IBA (4):
CHORDC1, CKAP5, ITGB1BP2, SAC3D1

Further genes annotated to more specific terms (23):
- C2CD3 (C2 domain containing 3 centriole elongation regulator)
- CCDC57 (coiled-coil domain containing 57)
- CDK2 (cyclin dependent kinase 2)
- CDK5RAP2 (CDK5 regulatory subunit associated protein 2)
- CEP135 (centrosomal protein 135)
- CEP295 (centrosomal protein 295)
- CEP44 (centrosomal protein 44)
- CEP63 (centrosomal protein 63)
- CEP72 (centrosomal protein 72)
- CEP85 (centrosomal protein 85)
- CETN1 (centrin 1)
- CETN2 (centrin 2)
- CETN4 (centrin 4)
- CNTROB (centrobin, centriole duplication and spindle assembly protein)
- CPAP (centrosome assembly and centriole elongation protein)
- DEUP1 (deuterosome assembly protein 1)
- PITPNM3 (PITPNM family member 3)
- PLK4 (polo like kinase 4)
- POC1B (POC1 centriolar protein B)
- POC5 (POC5 centriolar protein)
- RTTN (rotatin)
- WDR62 (WD repeat domain 62)
- WDR90 (WD repeat domain 90)
